Organism: Arabidopsis thaliana
Source: Gene Ontology annotations
Aspect: biological process
Evidence codes: IEA electronic annotation; IGI genetic interaction; IMP mutant phenotype

Genes annotated directly (12):
- AGO1 (Stabilizer of iron transporter SufD / Polynucleotidyl transferase): involved in, IEA
- AGO10 (Stabilizer of iron transporter SufD / Polynucleotidyl transferase): involved in, IEA
- ASL5 (Lateral organ boundaries (LOB) domain family protein): acts upstream of or within, IMP PMID:12787254
- ELP6 (elongator protein 6): acts upstream of or within, IMP PMID:17651372
- EYE (conserved oligomeric Golgi complex component-related / COG complex component-like protein): acts upstream of or within, IMP PMID:18422605
- HB-2 (homeobox protein 2): acts upstream of or within, IMP PMID:8449400
- MAX2 (RNI-like superfamily protein): acts upstream of or within, IMP PMID:17346265
- TFL2 (uncharacterized protein): acts upstream of or within, IMP PMID:9611176
- TOP1ALPHA (DNA topoisomerase I alpha): acts upstream of or within, IMP PMID:12215507
- UCH1 (Peptidase C12, ubiquitin carboxyl-terminal hydrolase 1): acts upstream of or within, IGI with UCH2 PMID:17559514 | involved in, IEA
- UCH2 (Peptidase C12, ubiquitin carboxyl-terminal hydrolase 1): acts upstream of or within, IGI with UCH1 PMID:17559514 | involved in, IEA
- UGT74E2 (Uridine diphosphate glycosyltransferase 74E2): acts upstream of or within, IMP PMID:20798329

Further genes annotated to more specific terms (164):
ABCB1, ABCB13, ABCB19, ABCB20, ABCB6, ABCG11, ABCG14, ABCG9, ABO1, ACC1, AGAL2, AGL79, AN, AS1, ASL1, AT1G27695, AT1G53190, AT1G71866, AT1G77600, AT1G80133, AT2G19730, AT2G32280, AT2G46810, AT3G03990, AT3G09000,
AT3G13898, AT3G14067, AT3G15070, AT3G49720, AT3G61950, AT4G01460, AT4G18570, AT4G30880, AT4G37810, AT5G01305, AT5G10310, AT5G19730, AT5G22720, AT5G65590, ATHB-15, ATHB13, ATL5, BBX16, BIG, BIN2, BLH2, BLH4, BLH8, BLI, BOB1,
BOP1, BRC1, CCD7, CCD8, CDKB1;1, CGR3, CHAL, CKX6, CLE41, CLE42, CLE44, CLF, CLL1, CLL2, CPC, CUC1, CUC2, CVP2, CYP71, CYP711A1, D27, DCP2, DOT1, DOT2, DOT3,
DOT4, DOT5, DPA4, DWF4, EFS, EPF2, ER, ERL1, ERL2, FLP, FMA, GAUT10, GAUT11, GCP2, GSL05, HB-1, HB-8, HB51, HST, HUB1, HUB2, IAA20, ICU2, IDD14, IDD16,
JAG, LAS, LAX2, LBD37, LCR, MBD9, MUTE, MYB100, MYB22, MYB37, MYB88, NAC036, NAC067, NAC069, NMT1, NTM1, NUC-L1, OLI2, OPS, PAC, PFS2, PHB, PHV, PIN1, PLDALPHA1,
PTL, PXY, RBR1, ROT3, RPL, RPL5B, RPN8A, RPS10B, RPS13A, RPT2a, RR1, SDD1, SFC, SGR5, SPCH, SPL10, STOMAGEN, STV1, TAA1, TAR1, TAR2, TCP3, TCP4, TCP5, TMM,
TOE3, TPL, TPR1, TRN1, TRO, TUBG1, TWD1, UBP14, VCS, WOX14, WUS, YDA, ZPR1, ZPR3

GO term: shoot system morphogenesis
The process in which the anatomical structures of the shoot are generated and organized. The shoot is the part of a seed plant body that is usually above ground.
Identifier: GO:0010016
Synonyms: shoot morphogenesis
Parent terms: is a anatomical structure morphogenesis; part of shoot system development
Child terms with annotated genes: leaf morphogenesis (89); embryonic shoot morphogenesis (1); primary shoot apical meristem specification (12); stomatal complex morphogenesis (36); shoot axis formation (25); inflorescence morphogenesis (5); flower morphogenesis (11)
